# tyrosine decarboxylase activity

Organism: Arabidopsis thaliana
Source: Gene Ontology annotations
Aspect: molecular function
Evidence codes: IDA direct assay; IEA electronic annotation

Catalysis of the reaction: L-tyrosine = tyramine + CO2.

Genes annotated directly (1):
- TYRDC (L-tyrosine decarboxylase): enables, IDA PMID:19450582; IEA

Identifier: GO:0004837
Parent terms: is a carboxy-lyase activity
